Organism: Mus musculus
Source: Enrichr library MGI Mammalian Phenotype 2017
Set type: genes associated with a phenotype

Genes (444):
ZNF384, Sgms1, Map3k4, Hoxd13, Akap9, Gusb, Ptdss2, Nanos3, Clpp, Fgfr3, Iqcg, Sirt6, Hoxa10, Pafah1b1, Gja1, Atm, Pafah1b2, Eya4, Clcn2, Plekha1, Nxph1, Foxp3, Epb41l2, Large1, Cnot7,
Prdm14, Tnp1, B4galnt1, Efna5, Cks2, Prdm9, Pomgnt1, Bmp8b, Stag3, Npepps, Lhb, Lpin1, Safb, Gopc, Ap3d1, Mir9-3, Nanos2, Atp2b4, Bcl2l1, Efnb2, Rad50, Fancl, Ppargc1a, Nxf2, Bbs4,
Usp1, Map2, Stk11, Tsc22d3, Nr5a1, Sycp3, Neurl1a, DAZ2, Cimap3, Cep63, Nphp1, Ube2g1, Igsf11, Slc26a8, Papolb, Rxfp2, Cwc27, Plcb2, Vrk1, Vsx2, Sp4, Rorb, Mdc1, Kit, Ezh1,
Herc2, Ldhc, Sycp2, Bsg, Ocln, Kcnu1, Npc1, Csnk2a2, Man2a2, Snai2, Rxrb, Nfia, Pax8, Tex19.1, Bax, Slc9a8, Sgpl1, Camk4, Clcn1, Cstf2t, SIAH1, Adrm1, Hmga1, Prop1, Scml2,
Hoxa13, Mybl1, Dab1, Smap2, Ybx3, Stk36, Fndc3a, Spo11, Acox1, Tyr, Entpd5, M1ap, Egr1, Ppp3r2, Cpe, Ppp3cc, Dynlrb2, Mgat2, Tbpl1, Zbtb16, Fads2, CSHL1, Lbr, Pi4k2a, Eif4h,
Cacng2, Ranbp1, Slc12a2, Pla2g6, Gamt, Katnal1, Odf1, Insl5, Gpx4, Pgk2, Hip1, Asz1, Rad21l, Gga1, Fmn1, Iqub, Piwil1, Wt1, Ppm1d, Tdrd1, Vps13a, Nhlh2, Mael, Tdrd9, Trip13,
Rarg, Nectin2, Pgm3, Rnf8, Msh4, Ubr2, Ccne2, Brwd1, Gal3st1, Tlr6, Ing2, Tex15, Prlr, Slc72a1, Patz1, Gdf7, Slc19a2, Rsph1, Fus, Cdk5rap2, Hsp90aa1, Cplx1, Dnah1, Sms, Gad2,
Ppp2r1b, Tyrp1, Samd4, Dnd1, Pank2, Bcl2l2, Tex101, Mkks, Dlec1, Insl6, Spata6, Nek1, Tshb, Smcp, Primpol, Lgr4, Tex12, Cdk2, Bub1b, Mab21l1, Taldo1, Ubb, Crem, Aff4, Ube2b,
Mapk8ip2, Lmna, Calr3, THUMPD3-AS1, Rara, Etv4, Bbs2, Celf1, Trp73, Wnt7a, Morc1, Fam91a1, Prnd, Dync1h1, Vangl2, Bbs7, Kmt2e, H3f3b, Osbp2, Gapdhs, Bbs1, Kitl, Terb1, Ybx2, Mlh3,
Dazap1, Esr1, Tshr, Brca1, Lhx9, Gnrhr, Cadm1, Clgn, Lmtk2, Sbf1, Kdm3a, Ranbp9, Eno4, Adamts2, Grid2, Cby1, Egr4, TCTE3, Ppp1cc, Ube2j1, Atp1a4, Lepr, Lep, Slc25a31, Parp11,
Hoxa11, Mmrn1, Ewsr1, Tdrd6, Dnmt3a, Slc4a2, Rbm5, Runx1t1, Lhcgr, Slc9a3, Ip6k1, Mei1, Piwil2, Hspa4, Fzd4, Gtf2a1, Tex14, Foxi1, Stx2, Rad51c, Reln, Cldn11, Dmrtc2, Map7, Ivl,
Sox3, Serpine2, Grm1, Dmrt1, Atf4, Sycp1, Six5, Pomk, Brdt, Rnf41, Sh3pxd2b, Chd5, Abcg5, Syce2, Oca2, Cyp19a1, Lmx1a, Mcph1, Tekt2, Agps, Dnmt3l, Ddx4, Ncoa5, En1, Mcm8,
Pick1, Apaf1, Dmc1, Kcnj6, Kif18a, Tdrd12, Trim37, Sun1, Evx2, Atxn7, Lfng, Atp7a, Ca4, Amhr2, Cdkn2a, Cfap69, Kiss1r, TAZ, Hspa2, Glra1, Ros1, Arhgef15, Tnp2, Lnpk, Hoxd11,
Syce3, CCDC169-SOHLH2, Arl6, Hormad1, Odf2, Gtsf1, Plin2, Khdrbs1, L1cam, Fkbp6, Adra1b, P2rx1, Cbx3, Ccdc42, Ndc1, Etv5, Wsb2, D1Pas1, Tial1, Tdrd5, Mov10l1, Elk1, Hydin, Tmf1, Prnp,
Lrrcc1, Hsd17b4, Septin4, Gnpat, Rnf17, Mpz, Catsper1, Arhgdia, Prkaca, Adcy10, Ccnyl1, Dhcr24, Usp14, Unc5c, Fkbp4, Prkcq, Bscl2, Nos1, Inpp5b, Agtpbp1, Kiss1, Meig1, Ehd1, Ret, Nr0b1,
Kcnn2, Cdo1, Sptbn4, Dmd, Mad2l2, Cdk4, Ly6k, Syce1, Cib1, Cacnb4, Sirt1, Dusp7, Topaz1, Serpina5, Pms2, Tdrkh, Msh5, Cdk16, Baz1a, Rabl2, Hjv, Lrp8, Zfp148, Jund, Ccna1,
Mitf, Nsun2, Nectin3, Cga, Mecp2, Tdrd7, Katnb1, Fbxo7, SGO2, Tpgs2, Smpd4, Paip2, Esr2, Plcd4, Mns1, Mlh1, Scmh1, Meiob, Rec8, Galnt3, Ggt1, Ptch1, Inha, Lsr, Oaz3,
Rad23b, Adad1, Hmga2, Exo1, Gatm, Tarbp2, Notch3, Elovl2, Brca2, Myo7a, Dgka, Rfx2, Fancc, Boll, Hormad2, Insl3, Jam3, Crtc1, Dhh

Gene list: MP:0001925 male infertility
